Gene list: TG(20:2n6/14:0/20:5(5Z,8Z,11Z,14Z,17Z))
Species: Homo sapiens
Database: Harmonizome dataset HMDB Metabolites of Enzymes
Link: http://www.hmdb.ca/metabolites/HMDB53273
Set type: metabolite
Association: protein-metabolite associations by manual literature curation
Measurement: association by literature curation

Genes (34):
- MOGAT2 (monoacylglycerol O-acyltransferase 2)
- CES1 (carboxylesterase 1)
- APOA5 (apolipoprotein A5)
- MOGAT3 (monoacylglycerol O-acyltransferase 3)
- APOA1 (apolipoprotein A1)
- LIPA (lipase A, lysosomal acid type)
- PNPLA4 (patatin like domain 4, phospholipase and triacylglycerol lipase)
- CETP (cholesteryl ester transfer protein)
- MOGAT1 (monoacylglycerol O-acyltransferase 1)
- SLC27A1 (solute carrier family 27 member 1)
- CPT2 (carnitine palmitoyltransferase 2)
- PNLIPRP2 (pancreatic lipase related protein 2 (gene/pseudogene))
- PNLIPRP1 (pancreatic lipase related protein 1)
- APOC3 (apolipoprotein C3)
- CD36 (CD36 molecule (CD36 blood group))
- LIPG (lipase G, endothelial type)
- CEL (carboxyl ester lipase)
- DGAT1 (diacylglycerol O-acyltransferase 1)
- PNPLA3 (patatin like domain 3, 1-acylglycerol-3-phosphate O-acyltransferase)
- LPL (lipoprotein lipase)
- PNLIP (pancreatic lipase)
- P4HB (prolyl 4-hydroxylase subunit beta)
- LIPE (lipase E, hormone sensitive type)
- DGAT2 (diacylglycerol O-acyltransferase 2)
- APOE (apolipoprotein E)
- CPT1A (carnitine palmitoyltransferase 1A)
- CPT1B (carnitine palmitoyltransferase 1B)
- PLB1 (phospholipase B1)
- APOA4 (apolipoprotein A4)
- APOB (apolipoprotein B)
- MGLL (monoglyceride lipase)
- LIPF (lipase F, gastric type)
- LIPC (lipase C, hepatic type)
- MTTP (microsomal triglyceride transfer protein)
